Organism: Mus musculus
Source: Gene Ontology annotations
Aspect: cellular component
Evidence codes: IBA biological aspect of ancestor; IDA direct assay; IEA electronic annotation; IGI genetic interaction; IMP mutant phenotype; ISO sequence orthology; ISS sequence or structural similarity; TAS traceable author statement

Genes annotated directly (199):
- Kremen1: located in, IDA (part of sensory neuron of dorsal root ganglion) PMID:24167472
- Cygb: located in, IDA PMID:14660570
- Pmm2: located in, IDA (part of Purkinje cell) PMID:16115222
- Kndc1: is active in, IBA | located in, IDA (part of pyramidal neuron; part of hippocampus) PMID:17984326
- Inpp5f: located in, IDA (part of cerebral cortex neuron) PMID:26203138
- Prkca: located in, IDA (part of retinal rod cell) PMID:12115694
- Ncdn: located in, ISS; ISO; IEA
- Neurog1: located in, IDA PMID:15065125
- Rara (retinoic acid receptor, alpha): located in, IDA (part of neuron; part of hippocampus) PMID:18495661
- Tnn: located in, IDA PMID:12812753
- Sez6l2: is active in, IBA | located in, IDA (part of cerebellum) PMID:16814779; IEA
- Grik2: located in, IDA (part of midbrain) PMID:9141074
- Cacna1b: is active in, IBA | located in, IDA (part of motor neuron; part of spinal cord ventral horn) PMID:15451373; ISO
- Zpr1: located in, IDA PMID:15767679
- Klhl1: is active in, IBA | located in, IDA (part of Purkinje cell; part of cerebellum) PMID:17005861
- Calca: located in, IDA (part of sensory neuron; part of dorsal root ganglion) PMID:9838101; IDA (part of sensory neuron; part of spinal cord dorsal horn) PMID:9838101; ISO
- Rab17: located in, IDA PMID:22291024
- Syt7: located in, IDA (part of dopaminergic neuron) PMID:21576241
- Psen2: located in, IDA (part of CNS neuron (sensu Vertebrata); part of diencephalon) PMID:9203550; IDA (part of CNS neuron (sensu Vertebrata); part of hypothalamus) PMID:9203550; IDA (part of CNS neuron (sensu Vertebrata); part of corpus striatum) PMID:9203550; IDA (part of CNS neuron (sensu Vertebrata); part of amygdala) PMID:9203550; 9 more
- Rin1: located in, IDA (part of hippocampal neuron) PMID:12574403
- Myo1d: located in, IDA (part of Purkinje cell layer of cerebellar cortex) PMID:22284616; ISO
- Rack1: located in, IDA (part of CNS neuron (sensu Vertebrata); part of amygdala) PMID:16414032; IDA (part of Purkinje cell; part of cerebellum Purkinje cell layer) PMID:16414032; IDA (part of pyramidal neuron; part of cerebral cortex) PMID:16414032; IDA (part of pyramidal neuron; part of hippocampus) PMID:16414032
- Crmp1: located in, IDA PMID:15834957
- Rac3: located in, IEA; ISO PMID:16525025
- Syt5: located in, IDA PMID:15197251
- Nrxn1: located in, IDA (part of hippocampal pyramidal neuron) PMID:19036990
- Myh10: located in, IDA (part of Purkinje cell; part of cerebellum Purkinje cell layer) PMID:16481398
- Gdpd5 (glycerophosphodiester phosphodiesterase domain containing 5): part of, IDA PMID:21943603
- Tmem50a: located in, IDA PMID:18541381
- Fzd3 (frizzled class receptor 3): located in, IDA PMID:18986540
- Polr2m: located in, IMP PMID:14602821
- Efhc1: located in, IDA PMID:15258581
- Unc5c: located in, IDA PMID:22685302
- Cplx1: located in, IEA; ISO PMID:7553862
- Prkaa1: located in, IGI with Prkaa2 (part of hippocampal neuron) PMID:25788287; ISO; IEA
- Zfp385a: located in, IDA PMID:16286649
- Sptbn2: located in, IDA PMID:18796539
- Fev: located in, TAS (part of serotonergic neuron; part of dorsal raphe nucleus) PMID:25642596
- Syt11: located in, IEA
- Atp1a2: located in, IDA (part of brain) PMID:12458206; IDA (part of amygdala; part of piriform cortex) PMID:12805306
- Gpm6a: is active in, IBA | located in, ISS; ISO; IEA
- Serpini1: located in, IDA PMID:17040209; IEA; ISO
- Vps35: located in, IMP (part of substantia nigra pars compacta; produced by midbrain dopaminergic neuron) PMID:26203154
- Tubb3 (tubulin, beta 3 class III): located in, IDA PMID:23284756
- Map2: located in, IDA (part of neuron; part of ganglion) PMID:15964665; IDA PMID:18359573; IDA PMID:19646951; IDA PMID:22523538; 2 more
- Gria1: is active in, IDA PMID:25918374 | located in, IDA PMID:16606358; ISO
- Ush2a: colocalizes with, ISS | located in, ISO
- Sod1: located in, ISS; ISO; IEA
- Mapk8ip2: located in, IDA PMID:16301330
- Slc22a3: located in, IDA (part of substantia nigra pars compacta; part of substantia nigra pars reticulata; part of ventral tegmental area; part of cortex; part of brain) PMID:18513366
- Scn1a: located in, IDA (part of interneuron; part of hippocampus) PMID:17537961; IDA (part of Purkinje cell; part of cerebellum Purkinje cell layer) PMID:17928448
- Crh: is active in, IBA | located in, IDA (part of Barrington's nucleus) PMID:32094113; ISO; IEA
- Rin3: located in, IDA (part of basal forebrain; part of cholinergic neuron) PMID:32552912
- Chat: located in, IDA (part of neuron; part of myenteric nerve plexus) PMID:9853118
- Slc3a2 (solute carrier family 3 (activators of dibasic and neutral amino acid transport), member 2): located in, IDA (part of pyramidal neuron; part of cerebral cortex) PMID:16399997
- Ppp1r1b: is active in, IBA | located in, IDA PMID:18923023
- Scn8a: located in, IDA (part of Purkinje cell; part of cerebellum Purkinje cell layer) PMID:17928448
- Ptprf: located in, IDA PMID:21976490; ISO
- Tmprss3: located in, IDA PMID:17918732
- Elovl5: located in, ISS; IEA; ISO
- Psen1: located in, IDA PMID:12805290; IDA (part of granule cell; part of cerebral cortex) PMID:8922407; IDA (part of pyramidal neuron; part of cerebral cortex) PMID:8922407
- Slc1a3: located in, IDA (part of glial cell; part of telencephalon) PMID:11133151; IDA (part of retinal ganglion cell; part of optic chiasma) PMID:12971893; IDA PMID:15965470; IDA (part of neurecto-epithelial cell; part of spinal cord) PMID:9364068; 1 more
- Slc6a1: located in, IDA (part of CA1 field of hippocampus; part of hippocampal neuron; part of CA3 field of hippocampus; part of hippocampal neuron) PMID:11742587
- P2rx6: located in, IDA PMID:25874565; ISO; IEA
- Sptbn4: located in, IDA (part of Purkinje cell) PMID:20877009
- Scn11a (sodium channel, voltage-gated, type XI, alpha): is active in, IDA PMID:17363266; IMP PMID:23596386
- Mbp: is active in, IBA | located in, IDA (part of oligodendrocyte) PMID:16421295
- Ighmbp2: located in, IDA (part of motor neuron; part of spinal cord) PMID:15269181; IDA (part of motor neuron; part of lower back nerve) PMID:15269181
- Snx18: located in, IDA (part of motor neuron) PMID:21339182
- Omp: is active in, IBA | located in, IDA (part of neuron; part of nasal cavity) PMID:16805845; ISO
- Prph: located in, ISO PMID:8616889
- Cx3cl1: located in, IDA (part of CA1 field of hippocampus) PMID:12815711; ISO
- Dpysl5: located in, IDA PMID:15834957
- S100a5: located in, IDA PMID:21646512
- Map1s: is active in, IBA | located in, IDA PMID:15528209; IEA
- Kif5a: located in, IDA PMID:17360631
- Map1b: is active in, IBA | located in, IDA (part of Purkinje cell; part of cerebellar cortex) PMID:25788676; ISO; IEA
- Dscam: is active in, IBA | located in, IDA PMID:22685302
- Pjvk: is active in, IBA | located in, IDA PMID:16804542
- S100b (S100 protein, beta polypeptide, neural): located in, IDA PMID:15248193
- Dab2ip: located in, IDA PMID:23326475
- Ang: located in, IDA PMID:17468498
- Calb1: located in, IDA (part of Purkinje cell) PMID:10989258; IDA (part of retina horizontal cell) PMID:12115694; IDA PMID:24466353; IEA; 1 more
- Ermn: is active in, IBA | located in, IDA (part of oligodendrocyte; part of medulla oblongata) PMID:16421295; IDA (part of oligodendrocyte; part of spinal cord) PMID:16421295; IDA (part of oligodendrocyte; part of cerebellum) PMID:16421295
- Cnnm1: located in, IDA PMID:15840172
- Pcp2: located in, IDA (part of ON-bipolar cell; part of retina) PMID:18768681
- Sncg: is active in, IBA | located in, IDA (part of neuron; part of trigeminal ganglion) PMID:10195122; IDA (part of motor neuron; part of peripheral nervous system) PMID:14585981; IDA (part of CNS neuron (sensu Vertebrata); part of substantia nigra) PMID:15147505; IDA (part of dopaminergic neuron; part of substantia nigra) PMID:15147505; 3 more
- Prkaa2: located in, IGI with Prkaa1 (part of hippocampal neuron) PMID:25788287; ISO; IEA
- Tanc1: located in, IDA (part of neuron) PMID:21068316
- Map1a: is active in, IBA | located in, IDA (part of Purkinje cell; part of cerebellar cortex) PMID:25788676; ISO; IEA
- Ptprk: located in, IDA PMID:18308476
- Slc12a2: is active in, IBA | located in, IDA (part of brain gray matter; part of astrocyte) PMID:25716834; ISO
- Rab5a: located in, ISS (part of hippocampal neuron); ISO
- Cfh: is active in, IDA PMID:19299737
- L1cam: is active in, IBA | located in, ISS; ISO
- Slc5a7: located in, IDA PMID:17196556
- Hip1r: located in, ISS PMID:12650982
- Rtn1: located in, IDA (part of cerebral cortex) PMID:28733667; IDA (part of cerebellum) PMID:28733667; IDA (part of hippocampus) PMID:28733667
- Ppt1: located in, IDA (part of pyramidal neuron; part of hippocampus) PMID:10611498; ISO
- Cib1: is active in, IBA | located in, ISS; ISO
- Kcna1: is active in, IBA | located in, IDA PMID:23836929; IDA PMID:8046438; ISO
- Zc4h2: located in, IDA (part of Barrington's nucleus) PMID:32094113
- Pura: located in, IDA (part of neuron; part of hippocampus) PMID:18495661
- Agfg1: located in, IDA (part of oligodendrocyte) PMID:16421295
- Tgfb2: located in, IDA PMID:16257223
- Gabra2: located in, IDA PMID:24554721
- Slc4a10: located in, IDA PMID:18165320; IDA PMID:23056253
- Kif3c: located in, ISO; ISO PMID:17881655
- Hdac1: located in, IDA (part of radial glial cell; part of central nervous system) PMID:18651664
- Boc: located in, IDA (part of commissural neuron) PMID:17086203
- Grm1: located in, TAS PMID:11356865; ISO
- Gsk3b: located in, IDA PMID:12805290
- Tac1: located in, IDA (part of neuron) PMID:12888222; IDA (part of neuron; part of myenteric nerve plexus) PMID:9853118
- Olfm1 (olfactomedin 1): located in, IDA PMID:22923615
- Kncn: is active in, IBA | located in, IDA (part of auditory hair cell; part of organ of Corti) PMID:15855039
- Ncam1: located in, IDA PMID:15065125; ISO
- Ttbk1: located in, IDA (part of cerebral cortex neuron) PMID:16923168; ISO
- Ephb2: located in, IDA (part of retinal ganglion cell; part of optic chiasma) PMID:12971893; ISO; IEA
- Atp7a: located in, IDA (part of Bergmann glial cell; part of cerebellum) PMID:15634671; IEA
- Nrsn2: is active in, IBA | located in, IDA (part of CNS neuron (sensu Vertebrata); part of cerebral cortex) PMID:16527258; IDA (part of CNS neuron (sensu Vertebrata); part of amygdala) PMID:16527258; IDA (part of CNS neuron (sensu Vertebrata); part of hippocampus) PMID:16527258; IDA (part of CNS neuron (sensu Vertebrata); part of cerebellum Purkinje cell layer) PMID:16527258; 1 more
- Eif4b: located in, IEA
- Sez6: is active in, IBA | located in, IDA (part of cerebellum) PMID:16814779; IEA
- Eno2 (enolase 2, gamma neuronal): located in, IDA (part of retinal cone cell) PMID:9364238
- Pmm1: located in, IDA (part of Purkinje cell) PMID:16115222
- Shroom2: located in, IDA PMID:17666436
- Kif5c: located in, IDA (part of hippocampal neuron) PMID:24286867
- Ulk1: located in, IDA (part of granule cell; part of cerebellum) PMID:10624947
- Slc12a5: is active in, IBA | located in, IDA (part of brain gray matter; part of astrocyte) PMID:25716834; IDA (part of CNS neuron (sensu Vertebrata)) PMID:19307176; IDA PMID:19307176; IEA; 1 more
- Rtn4r: located in, IDA PMID:22923615
- Camk2d (calcium/calmodulin-dependent protein kinase II, delta): located in, IDA (part of Purkinje cell) PMID:20877009
- Tbx21: located in, IDA PMID:15677725
- Cpne5: located in, IDA (part of neuron; part of embryo) PMID:18614158
- Igsf9b: located in, IDA (part of GABAergic interneuron; part of hippocampus) PMID:23751499
- Iapp: located in, IDA (part of sensory neuron; part of dorsal root ganglion) PMID:9838101; IDA (part of sensory neuron; part of spinal cord dorsal horn) PMID:9838101
- Kcnd2: is active in, IBA | located in, IDA PMID:11040264; ISO
- P2rx7: located in, IDA (part of ganglion) PMID:15964665; IDA (part of granule cell; part of cerebellum) PMID:15978588
- Ascl1: located in, IDA (part of central nervous system ganglion) PMID:11133151; IDA PMID:15065125
- Cyp17a1: located in, IDA (part of cranial ganglion) PMID:7588260; IDA (part of dorsal root ganglion) PMID:7588260; IDA (part of sympathetic ganglion) PMID:7588260; ISO
- Dennd1a: located in, IDA (part of neuron; part of hippocampus) PMID:17182770
- Slc38a7: located in, IDA PMID:21511949
- Grin3b (glutamate receptor, ionotropic, NMDA3B): located in, IDA PMID:11717388; IMP PMID:14602821
- Gphn: located in, IDA PMID:24554721
- Stmn2 (stathmin-like 2): located in, ISS; IEA; ISO
- Hpn: located in, IDA PMID:17918732
- Il6st: located in, IDA (part of Purkinje cell) PMID:10989258
- Tmprss5: located in, IDA PMID:17918732
- Cacna1a: is active in, IBA | located in, IDA (part of motor neuron; part of spinal cord ventral horn) PMID:15451373; ISO
- Adam21: located in, IDA (part of olfactory epithelium) PMID:16052496
- Hsp90aa1: is active in, IBA | located in, IDA (part of hippocampal neuron) PMID:24286867; ISO; IEA
- Snap47: located in, IDA PMID:23395379
- Vps13a: is active in, IDA PMID:34884823
- Cobl: is active in, IBA | located in, IDA PMID:17956734
- Myo5a: located in, IDA PMID:1996138; ISO; IEA
- Upf3b: located in, IDA (part of hippocampal neuron; part of CA2 pyramidal cell layer) PMID:23821644
- Kif1a: located in, IDA PMID:17360631; ISO
- Rbfox3: located in, IDA (part of neuron; part of ganglion) PMID:15964665; IDA PMID:17606467; IDA PMID:20418887; IDA (part of neuron) PMID:20578039
- Vti1a: located in, ISS; ISS (part of hippocampal pyramidal neuron); ISO
- Ubb: located in, IEA; ISO PMID:17571083
- Syt4: located in, IDA (part of dopaminergic neuron) PMID:21576241; ISO; IEA
- Dner: located in, IDA PMID:15965470
- Psd2: located in, IDA (part of Purkinje cell; part of cerebellum Purkinje cell layer) PMID:15836626
- Atp13a2: located in, IDA (part of cerebral cortex neuron) PMID:22186024; IEA; ISO
- Frmd7: located in, IDA PMID:19892780
- Gtf2i: located in, IDA (part of pyramidal neuron; part of hippocampus pyramidal cell layer) PMID:14751286
- Slc1a1: is active in, IDA PMID:22539860 | located in, ISO; IEA
- Arhgef2: located in, IDA PMID:15996550
- Asic2: located in, IDA (part of bipolar neuron; part of cochlear ganglion) PMID:15537887
- Pi4k2a: located in, IDA PMID:21998198; ISO
- Klhl14: is active in, IBA | located in, IDA PMID:19535332
- Snca: is active in, IBA | located in, IMP (part of substantia nigra pars compacta; part of midbrain dopaminergic neuron) PMID:26203154; ISO
- Myo10: located in, IDA (part of neuron) PMID:16371656
- Myo6: located in, IDA PMID:16819522
- Hsp90ab1: located in, IDA (part of hippocampal neuron) PMID:24286867
- Cntn2 (contactin 2): located in, IDA PMID:8089271
- Gal: is active in, IBA | located in, IEA; ISO
- Uchl1: located in, IDA (part of neuron; part of dorsal root ganglion) PMID:11549719; IDA (part of neuron; part of trigeminal nerve) PMID:11549719; IDA (part of nasal cavity respiratory epithelium) PMID:23284756
- Mast1: is active in, IBA | located in, IDA PMID:30449657
- Cacna1c: located in, IDA (part of interneuron; part of hippocampus) PMID:15090038; IDA (part of pyramidal neuron; part of hippocampus) PMID:15090038; IDA (part of GABAergic neuron; part of hippocampus) PMID:15090038; IDA (part of glutamatergic neuron; part of hippocampus) PMID:15090038; 1 more
- Cplx2: located in, IEA; ISO PMID:7553862
- Fabp7: located in, IDA (part of glial cell; part of telencephalon) PMID:11133151; IDA PMID:15965470
- Lrp4: located in, ISS; ISO; IEA
- Rtn4: located in, IDA (part of oligodendrocyte; part of hippocampus) PMID:15121177; IDA (part of oligodendrocyte; part of white matter) PMID:15121177; ISO
- Apob: located in, IEA; ISO PMID:22897442
- Dpysl2: located in, IDA PMID:15834957; ISO
- Cntnap2: is active in, IDA PMID:22133810; IDA PMID:25918374 | located in, ISO
- Sez6l: is active in, IBA | located in, IDA (part of cerebellum) PMID:16814779; IEA
- Nrsn1: is active in, IBA | located in, IDA (part of Purkinje cell; part of cerebellum Purkinje cell layer) PMID:9191101
- Tnk2: located in, IDA (part of CNS neuron (sensu Vertebrata); part of cerebral cortex) PMID:16052498; IDA (part of CNS neuron (sensu Vertebrata); part of cerebellum) PMID:16052498; IDA (part of CNS neuron (sensu Vertebrata); part of hippocampus) PMID:16052498
- Whrn: colocalizes with, ISS | located in, ISO
- Ccr1: located in, IEA
- Glra1: located in, IDA PMID:24801766
- Atp2b2 (ATPase, Ca++ transporting, plasma membrane 2): located in, IDA (part of cochlear inner hair cell; part of cochlea) PMID:10441500; ISO
- Alcam: located in, IDA (part of spinal accessory motor neuron; part of future spinal cord) PMID:16267219; IDA (part of spinal accessory motor neuron; part of spinal cord) PMID:16267219
- Tubb4a: located in, IDA (part of oligodendrocyte) PMID:16421295
- Dgki: located in, ISO PMID:21119615
- Grin3a: located in, IDA PMID:14507892; IEA; ISO
- Fbxo31: located in, IDA PMID:24623383
- Kcnq1: is active in, IMP PMID:20368164
- Gabrd (gamma-aminobutyric acid (GABA) A receptor, subunit delta): part of, IDA PMID:25339733

Genes annotated directly: located in, ISO; IEA (99):
Abl1, Ncf1, Slc1a4, Siah2, Fkbp4, Serpinf1, Trpc5, Hspa8, Kcnj11, Itsn1, Sst, Dmd, Bmpr1a, Nmnat3, Slc17a8, Tacr3, Phax, Gdi1, Zfp804a, Enc1, Flnb, Negr1, Ppp1r9b, Casp3, Trpm5,
Ppp1ca, Igf2bp1, Ptbp2, Cad, Katnb1, Slc38a1, Sorl1, Slc38a2, Gfra1, Pycard, Epha7, Ret, Adra2a, Hcn2, Sos1, Slc25a27, Gabbr1, Adora2a, Agrp, Cnksr2, Pgrmc1, Casr, Nrp1, Pdcd6ip, Bace1,
Prkar2b, Lrrk2, Glrx2, Cybb, Cst3, Plxdc1, Star, Xpc, Oprk1, Cacng7, Fez1, Kcnj2, Washc5, mt-Nd1, Elk1, Ntrk1, Rap1gap, Dvl1, Adra2c, Ass1, Adnp, Cyba, Rab8a, Cfl1, Kcnc1,
Prkn, Slc22a4, Numa1, Tgfb1, Slc8a3, Htr2a, Sigmar1, Ccl2, Ykt6, Capn2, Pafah1b1, Srsf10, Adora1, Nrgn, Ppp5c, Amigo1, Csnk1e, Amfr, Kcnb1, Lpar1, Ntsr1, Gnat1, Inha, Hcn1

Genes annotated directly: located in, ISS; ISO (13):
Cdk5, Cdk5r1, Hcfc1, Rapgef2, Creb3, Ccr2, Shank2, Ptprn, Picalm, Trpm4, Cript, Ptk2b, Apod

Genes annotated directly: located in, ISO (310):
Pomc, Pcsk2, Drd1, Slc8a1, Cask, Atp1a3, Serpine2, Sdc2, Grik5, Txn2, C4b, Adcy10, Igf1, Als2, Th, Rheb, Gpc1, Rrm1, Exoc4, Kalrn, Dync1h1, Insr, Bmpr2, Rbm8a, Erbb4,
Slc8a2, Hcn4, Homer2, Ntrk2, Vti1b, Gripap1, Eif4a3l2, Dab1, Ppp1r9a, Esr2, Eef1a2, Sv2a, Capzb, P2rx4, Sh3glb1, Htr2b, Camk2n1, Arhgef7, Rapgef3, Itpr3, Cacna1g, Kiss1, Slc18a2, Mtor, Cyfip1,
Glrx5, Grip2, Tph2, Elavl4, Scnn1g, Rab2a, Brs3, Kcnh1, Lmtk2, Camk2a, Pgam1, Pawr, Gnas, Lnpep, Snap25, Epha5, Calcr, Cit, Htr1a, Kcnq3, Rgs10, Apc, Shh, Slit2, Erbb3,
Kcnma1, Akap9, Dcx, Rgs12, Pvalb, Ccng1, Nlrp1a, Ybx1, Crtc1, Htr7, Hnrnpa2b1, Itga4, Dbn1, Mtnr1a, C4a, Ptpn5, Chrm4, Nrg1, Kcnj4, Anxa3, Cpe, Grin2b, Kcnab1, Gjc2, Reln,
Hdc, P2rx2, Dnajb1, Sort1, Dhodh, Kcnc2, Dixdc1, Casp6, Smurf1, Scn3a, Ckb, Nts, Bmpr1b, Cd40, Igf1r, Gip, Myo5b, Grm7, Grk4, Txn1, Klc1, Fas, Mapt, Kcnj12, Ptger4,
Fmr1, Ppp2r1a, Chrna5, Scnn1a, Arg1, Dlgap4, Rhoa, Anxa5, Pard3, Slc7a10, Cck, Grip1, Mpl, Kcnj14, Drd5, Mob4, Tgfb3, Cnr2, Flna, Src, Akap12, Ubxn1, Naip2, Crcp, Crhr1,
Rpsa, Golga2, Cnnm4, Gria2, Trpm7, Eif4a3, Sdc3, Txnrd1, Lrp8, Tsc2, Slc6a6, Ltbp1, Pnmt, Erbb2, Mylk2, Dlg2, Apoe, Crhr2, Grk3, Cnga3, Ptges3, Htr3b, Gper1, Trak2, Vip,
Ccr4, Cnn3, Lamp1, Atp5mc1, Bsn, Klhl17, Hspa5, Ndufs7, Kcnk2, Gria4, Tiam1, Gria3, Grin1, Txnrd2, Pcsk1, Fubp3, Pclo, Asl, Eif5a, Ptger3, Drd4, Ror2, Nr1d1, Dlg3, Cacna1f,
Lsm1, Pebp1, Adam10, P2rx3, Itpr1, Gad2, Chrna4, Ghr, Opcml, Kif3a, Trpv2, Grm5, Chrna3, Dpp6, Kdr, Fus, Ager, Eif4a3l1, Smo, Optn, Kcnip1, Acvrl1, Ptprz1, Htr3a, Canx,
Napb, Pde10a, Trpm2, Snap91, Pdgfb, Dlgap3, Apbb1, Nefh, Sipa1l1, Dbh, Casp4, Cabp1, Khsrp, Kcnc4, Gad1, Homer1, Met, Xrn1, Nap1l4, Katna1, Grik1, Ada, Pum2, Vps16, Pam,
Entpd1, Ilk, Kcnip4, Snph, Timp2, Acan, Rapgef4, Ogt, Dtnbp1, Htt, Bdnf, Grm8, Adcy3, Maob, Map1lc3b, Lrp1, Neo1, Impa1, Ppargc1a, Dock4, Tnf, Slc31a1, Robo1, Kcnmb1, Trpv1,
Ccn3, Hcn3, Rptor, Cpeb1, Grk2, Begain, Nqo1, Ddc, Baiap2, Dlg1, Scnn1b, Cald1, Srcin1, Cftr, Myo1a, Pard6a, Rasgrf1, Chrm2, Erc2, Glrx, Vgf, Plk3, Tnfrsf1b, Acsl4, Enpp1,
Cyp19a1, Ache, Magohb, Lrp6, Syncrip, Ireb2, Nlgn3, Trhr2, Dynlt1b, Akap5

Genes annotated directly: is active in, IBA | located in, ISO; IEA (9):
Brinp2, Brinp3, Cartpt, Kcnd1, Pde1a, Penk, Srd5a2, Stau2, Ucn

Genes annotated directly: is active in, IBA (10):
Brinp1, Cacna1e, Cd200l1, Hmcn2, Napepld, Pnoc, Rab1b, Rufy3, Sarm1, Strn4

Genes annotated directly: located in, IEA; ISO (9):
Cdc42 Mul1 Atxn10 Slc6a3 Mme Srr Dctn1 Gna12 Skor1

Genes annotated directly: is active in, IBA | located in, ISO (20):
- Cd200 (CD200 molecule)
- Chrna7 (cholinergic receptor, nicotinic, alpha polypeptide 7)
- Cntf (ciliary neurotrophic factor)
- Kcnb2 (potassium voltage gated channel, Shab-related subfamily, member 2)
- Kcnd3 (potassium voltage-gated channel, Shal-related family, member 3)
- Kcnn1 (potassium intermediate/small conductance calcium-activated channel, subfamily N, member 1)
- Kcnn2 (potassium intermediate/small conductance calcium-activated channel, subfamily N, member 2)
- Kcnn3 (potassium intermediate/small conductance calcium-activated channel, subfamily N, member 3)
- Kcnn4 (potassium intermediate/small conductance calcium-activated channel, subfamily N, member 4)
- Palld (palladin, cytoskeletal associated protein)
- Pde1b (phosphodiesterase 1B, Ca2+-calmodulin dependent)
- Pde1c (phosphodiesterase 1C)
- Pdyn (prodynorphin)
- Rab1a (RAB1A, member RAS oncogene family)
- Sncb (synuclein, beta)
- Sorbs2 (sorbin and SH3 domain containing 2)
- Srd5a1 (steroid 5 alpha-reductase 1)
- Stau1 (staufen double-stranded RNA binding protein 1)
- Strn (striatin, calmodulin binding protein)
- Strn3 (striatin, calmodulin binding protein 3)

Further genes annotated to more specific terms (160):
Pals1 Ghrh Mgat5 Hpca Mrgpra3 Ctnnd2 Lrit3 Kcne3 Pde11a Glul Neurl1a Ngb Ttll7 Cyp11a1 Cnga4 Map2k1 Septin14 Drd2 Gabra5 Atoh7 Brd1 Fyn Syap1 Rgs8 Pcmt1
Unc5a Glra3 Itga8 Bglap Rcvrn Glrb Tiam2 Ptprs Kcnk1 App Csf1r Btd Mapk9 Resp18 Flrt1 Astn1 Cacna1h Opn4 Adcy1 Top1 Ifng Tmem100 Esr1 Gap43 Kcna2
Dbnl Aif1 Adam11 Slc2a3 Epm2a Astn2 Bglap2 Nucb2 Grik4 Cryab Efna2 Aqp1 Got2 Nav2 Atp2b1 Endog Nppa Clu Fzd5 Ddn Cx3cr1 Thy1 Rnf112 Clcn2 Rtn4rl1
Chrna10 Tmem266 Napa Mcrs1 Hspb1 Adrb2 Shtn1 Tbc1d24 Mapk1 Nell2 Ndel1 Kcnj6 Smn1 Gnrh1 Aurka Sema4f Drp2 Dhx36 Grik3 Npff Fchsd1 Cnga2 Nsmf Sirt2 Ercc8
Sorcs2 Npy Il6ra Kcnc3 Hdac6 Ntsr2 Cpne6 Arpc2 G3bp1 Tpx2 Ubxn2a Tmprss11c Rtn4rl2 Gabra6 Camk2b Azin2 Oprm1 Reg1 Cd22 Synpo Scn1b Adcyap1 Glra4 Gabbr2 Cacna1d
Ckap5 Pde9a Crhbp Pgr Nefm Cntnap3 Cadm2 Luzp1 Rgs7bp Epha4 Mapk8 Slc4a8 C9orf72 Mapk10 Piezo2 Prkcz Dmwd Rogdi Map2k4 Lypd6 Htr5a Ngfr Gigyf2 Pdpk1 Wdfy3
Klhl24 Septin4 Dip2b Adcy8 Ctsl Itga1 Ckmt1 Slc6a2 Bglap3 Pcsk5

GO term: neuronal cell body
The portion of a neuron that includes the nucleus, but excludes cell projections such as axons and dendrites.
Identifier: GO:0043025
Synonyms: neuron cell body; neuronal cell soma
Parent terms: is a cell body; part of somatodendritic compartment
Child terms with annotated genes: neuronal cell body membrane (38); axon hillock (10); perikaryon (229); apical pole of neuron (1)
